Organism: Caenorhabditis elegans
Source: WormEnrichr library GO Biological Process AutoRIF
Set type: genes linked to the term through PubMed papers that mention both

Genes (12):
ced-13, cep-1, dao-5, egl-1, eral-1, iars-1, mrpl-36, ncl-1, nrde-3, rpoa-2, rrp-8, skn-1

Gene list: rRNA catabolic process (GO:0016075)
